Organism: Homo sapiens
Source: Orphanet rare diseases and associated genes

Associated genes (3):
- ABCC8 (ATP binding cassette subfamily C member 8): disease-causing germline mutation(s), PMID:22498247 PMID:21109997
- KCNJ11 (potassium inwardly rectifying channel subfamily J member 11): disease-causing germline mutation(s) (gain of function), PMID:22498247 PMID:17652641 PMID:22145471
- NARS2 (asparaginyl-tRNA synthetase 2, mitochondrial): disease-causing germline mutation(s), PMID:35703918

Disease: DEND syndrome
A rare form of neonatal diabetes mellitus characterized by a triad of Developmental delay, Epilepsy, and Neonatal Diabetes (DEND syndrome), with a generally severe course. This form of neonatal diabetes is not associated with abnormal pancreatic development.
Identifier: ORPHA:79134
Parent terms: is a Monogenic disease with epilepsy; is a Neonatal diabetes mellitus; is a Metabolic diseases with epilepsy
